GO term: positive regulation of fatty acid metabolic process
Species: Caenorhabditis elegans
Database: Gene Ontology annotations
Description: Any process that activates or increases the frequency, rate or extent of the chemical reactions and pathways involving fatty acids.
Identifier: GO:0045923
Synonyms: positive regulation of fatty acid metabolism; up regulation of fatty acid metabolic process; up-regulation of fatty acid metabolic process; upregulation of fatty acid metabolic process
Parent terms: is a regulation of fatty acid metabolic process; is a positive regulation of lipid metabolic process; is a positive regulation of small molecule metabolic process
Regulates: positively regulates fatty acid metabolic process
Child terms with annotated genes: positive regulation of fatty acid biosynthetic process (2); positive regulation of fatty acid oxidation (3)
Aspect: biological process
Evidence codes: IMP mutant phenotype

Genes annotated directly (1):
- nhr-80 (Nuclear hormone receptor family member nhr-80): involved in, IMP PMID:16839188

Further genes annotated to more specific terms (5):
bckd-1B, dbt-1, hsf-1, paqr-1, paqr-2
